oncostatin-M receptor activity
Mus musculus, Gene Ontology annotations

Combining with oncostatin-M and transmitting the signal from one side of the membrane to the other to initiate a change in cell activity.

Identifier: GO:0004924
Parent terms: is a cytokine receptor activity
Aspect: molecular function
Evidence codes: IBA biological aspect of ancestor; IDA direct assay; IEA electronic annotation; ISO sequence orthology

Genes annotated directly (3):
- Il6st (interleukin 6 signal transducer): contributes to, IEA; ISO | enables, IDA PMID:39532904; ISO
- Lifr (LIF receptor alpha): contributes to, IBA; IEA; ISO | enables, ISO
- Osmr (oncostatin M receptor): contributes to, ISO | enables, IDA PMID:39532904; IDA PMID:9920829
